Set: gpc3
Species: Danio rerio
Database: FishEnrichr library GO Biological Process 2018
Set type: genes annotated to a Gene Ontology biological process

Genes (71):
rac1a, ttc8, lbx2, fyna, ptprea, plekhg5a, gpc4, megf8, nkd1, setdb2, celsr1b, jade1, s1pr1, celsr1a, vangl2, rnf146, adgra3, wnt5b, reck, wnt4, invs, dnaaf11, fynb, sybu, nkd2a,
ttc21b, net1, tle3b, fzd5, disc1, mmp14a, wif1, nrarpb, draxina, mxtx2, apoc1, pigt, nipblb, tbp, lgr4, znf703, prickle1a, lzts2a, csrp1a, prdm5, tle3a, aplnrb, cxcr4a, gna13a, nup62l,
dsc2l, gna13b, s1pr2, foxo3b, tle5, tnksb, mmp14b, fzd7a, fzd7b, btk, rab8b, stat3, si:ch211-244c8, si:dkey-231j24, rnf25, nrarpa, lbr, ezrb, tmem88a, iqgap3, ptpreb
